Organism: Homo sapiens
Source: ChEA3 tissue library, skin
Content: genes co-expressed with the factor in samples of this tissue

Co-expressed genes (300):
GATA3, TET3, SH3RF2, FOSL2, BCL11B, GRHL2, SH3BP2, PDZD2, IL20RA, KRT77, EPPK1, DLG2, NECTIN4, EGR3, AFF1, PIK3C2B, ZNF273, LRP4, OTUD7A, TPRG1, AC025335.1, AQP3, CTNNBIP1, DLG5, FGFR2,
KLF8, ETV3, KLF5, MAF, TANC1, SPRY1, HIPK1, CLEC2A, PDCD4, NMNAT3, LCE5A, ID4, TTC22, BPIFC, AADACL2, NCCRP1, BCL11A, KLF11, MAFB, SLC28A3, ITM2B, HLF, TRIM35, TNFRSF19, GLTP,
CD1A, MPP7, PERP, KMT2E, SULT1E1, NEBL, VPS36, LRATD1, LONRF1, HAL, GATM, SLC15A1, AXIN2, UBE4B, PROM2, CLDN8, LAMB4, GAN, FOXQ1, YPEL2, RAB3D, SP8, SIAH1, PLA2G4D, BTC,
OTUD1, FBXW7, PLEKHA1, DAPL1, SH3D19, TFAP2C, PCMTD1, HECA, TUFT1, LRRC1, PARD6G, ENDOU, RORA, FAM135A, CREBBP, ABLIM1, CHP2, KLRF2, P2RY1, MAP4K5, CLINT1, MAP3K1, RNF149, BTBD16, NPY1R,
APCDD1, NAB1, GRIP1, YTHDC1, CPEB3, CPEB2, CD9, HOPX, PPP1R14C, AFTPH, BMP7, N4BP2L1, GSDMA, GCH1, ELMOD1, RAB6A, CD1E, RMND5A, SACK1C, SLC22A5, IQANK1, CLCN3, TMPRSS11GP, NFIB, MRTFB,
CCL14, RAB14, MKRN1, KLK1, CYP26B1, TIAM1, RP11-569G9.7, WFDC5, ATP6V1C2, HOMER2, EGLN1, KLF3, L3MBTL4, PPM1L, CCDC6, SASH1, CA13, PHYHIPL, EXPH5, LDLRAD3, ARHGEF35, XG, PTGER3, RETREG1, SLC22A3,
MFSD6, CYP4X1, RP11-452N17.1, CH507-9B2.9, CLPX, FOXN3, RP11-35D5.4, PPP4R3A, ANO1, P2RY14, DOCK9, MPZL3, USP6, CLIP1, ARAP2, GIPC2, PCF11, LGALSL, RERGL, MYLK4, TRA2A, CCDC152, LRIT2, AC005351.1, GLCCI1,
ZBTB43, PANK1, NPTN, NIPAL1, SMARCA2, GJA1, TUSC1, PCYT1A, ZBTB7C, GAL3ST4, UNC93A, DSG1, RAB1A, KIF21A, MBTD1, WNT16, GNAI1, STK24, PPP1R2, GPBP1L1, DAAM1, ZC2HC1A, PLEKHF2, LSM14A, UVSSA,
MUC15, H3-3A, WIF1, CASZ1, MYB, ESYT3, ZBTB18, ANKRD46, SLC49A4, FGFR3, SIPA1L3, MIR1199, DEFB1, PCDHB4, KIF13A, MAL2, AUTS2, CCL15-CCL14, CLEC5A, SLC19A2, FAM13C, RREB1, EMP2, XK, CNTNAP3B,
KPLCE, CTD-2287O16.1, NAP1L2, IL33, C11orf71, ANGPTL5, RCOR3, DOK4, SMPDL3A, RAB10, DLX5, POLR2M, C5orf46, CDC37L1, UBE2E2, NCOA2, TULP4, GTF2IP1, CHPT1, PCDHB14, OR7E28P, SRRM1, PREPL, BICRAL, ELOVL7,
SPAG16, SRSF2, RAI2, IL1R2, CMIP, GABARAPL2, RTN1, GAS1, COBL, RALA, MRFAP1L1, LRIG2, TINCR, BARX2, KDM2B, RAB40B, TNFRSF13C, YBX3, RABL2A, PRRG4, TRIT1, LAPTM4A, ARHGAP40, ATAD2B, BRWD3,
CMAHP, PER2, POU3F1, ANKRD62P1, TMEM9B, ITPRID2, GSTA4, TFAP2A, ZC3H11A, SMIM14, TACC2, TSPAN13, SERPINB13, JMY, OARD1, YTHDF1, HYCC2, ARHGEF26, CSF2RB, VANGL2, TGM5, ACADL, YTHDC2, SVIL, CSTA

Transcription factor: BCL6 (BCL6 transcription repressor)
